MP_LOSS_OF_CORTEX_NEURONS
Mus musculus, MSigDB 2026.2.Mm, Mammalian Phenotype Ontology

loss of neurons in the cortex region of the brain, commonly due to an apoptotic event

Exact source: MP:0003241

Members (13):
Apc2 Bloc1s2 Cd40lg Cdk5rap2 Fgf2 Katnb1 Mycbp2 Nde1 Plaur Ppil1 Ppt1 Tafa2 Wdr62
